# RNA translocase activity

Organism: Escherichia coli K-12
Source: Gene Ontology annotations
Aspect: molecular function
Evidence codes: IDA direct assay

Generating a movement along a single- or double-stranded RNA molecule, driven by ATP hydrolysis.

Genes annotated directly (1):
- rho (transcription termination factor Rho): enables, IDA PMID:25662222

Identifier: GO:0039630
Parent terms: is a ATP-dependent activity, acting on RNA
